Set: negative regulation of cell differentiation (GO:0045596)
Species: Drosophila melanogaster
Database: FlyEnrichr library GO Biological Process 2018
Set type: genes annotated to a Gene Ontology biological process

Genes (16):
aop, aos, enok, esg, fuss, goe, heix, Kdm5, nito, S6kII, sl, Snoo, Sox21a, Stat92E, usp, wg
